Harderian gland development (GO:0070384)
Rattus norvegicus, miEAA, GO Annotations indirect mature

microRNAs (1):
rno-miR-101a-3p
